Organism: Schizosaccharomyces pombe
Source: Gene Ontology annotations
Aspect: molecular function
Evidence codes: ISM sequence model; TAS traceable author statement

Genes annotated directly (2):
- fzo1: enables, ISM
- msp1: enables, TAS PMID:9928955

Further genes annotated to more specific terms (2):
- dnm1
- vps1 (dynamin family protein Vps1)

GO term: GTPase motor activity
A motor activity driven by GTP hydrolysis.
Identifier: GO:0061791
Parent terms: is a cytoskeletal motor activity; is a GTPase activity
Child terms with annotated genes: membrane scission GTPase motor activity (2)
